# chloroplast stroma

Organism: Homo sapiens
Source: Harmonizome dataset COMPARTMENTS Text-mining Protein Localization Evidence Scores
Set type: cellular component
Association: protein-cellular component associations from automated text-mining of biomedical literature
Measurement: association by text-mining

The space enclosed by the double membrane of a chloroplast but excluding the thylakoid space. It contains DNA, ribosomes and some temporary products of photosynthesis. (Gene Ontology, GO_0009570)

Genes (109):
RPL22, RPL21, RPL36, OLAH, RPL14, BRI3, RPS8, DECR1, TXN, RPL27, RPS3, FBP1, DET1, RPS19, RPL28, PGP, NFYC, RPL12, TRMT1, RNASEH2A, ATP5F1E, PAPSS1, FBP2, MGAM, CR1,
HSPA4, SPX, HES4, GSR, PPP1R8, RPIA, UMPS, PNPT1, RPS11, RPL5, RPS16, PRDX5, CSAD, SRP54, SRL, RPL26, RPL8, BLVRB, CXCL6, GGPS1, DNPH1, FES, SNRPA, GADD45G, LSS,
RPL19, MDH2, RPS18P12, UNK, MDH1, RPS18, HSPD1, RPL29, PGLS, SLC26A6, RPL10AP3, RPL4, GAPDH, YME1L1, OR10A4, RPS14, GLUL, CLPB, CLEC3B, RPL10A, FBN1, NDUFAB1, PCSK7, HK1, NDC1,
CLPP, SCX, RPL3, CLPS, RPL7, RPS12, PPIG, FKBP2, ME1, LRBA, RPS2, RNH1, DGAT1, FDXR, HMBS, KLHL27, DDX21, RPL32, HNMT, CD2, MSX2, G6PD, TKT, RIPK4, HTRA1,
RPL11, TWIST1, PYGB, PYGL, PYCR2, PYGM, PYCR3, DDB1, CRYZ
